Organism: Aspergillus nidulans FGSC A4
Source: Gene Ontology annotations
Aspect: biological process
Evidence codes: IMP mutant phenotype

Genes annotated directly (1):
- ANIA_05493 (protein cntA): acts upstream of or within, IMP PMID:19460095

Further genes annotated to more specific terms (1):
- ANIA_02053

GO term: nucleoside transport
The directed movement of a nucleoside, a nucleobase linked to either beta-D-ribofuranose (ribonucleoside) or 2-deoxy-beta-D-ribofuranose, (a deoxyribonucleotide), into, out of or within a cell, or between cells, by means of some agent such as a transporter or pore.
Identifier: GO:0015858
Parent terms: is a nucleobase-containing compound transport; is a carbohydrate derivative transport
Child terms with annotated genes: pyrimidine nucleoside transport (1); nicotinamide riboside transport (1); nucleoside transmembrane transport (2)
